pre-mRNA 3'-splice site binding
Homo sapiens, Gene Ontology annotations

Binding to a pre-mRNA 3' splice site sequence.

Identifier: GO:0030628
Synonyms: pre-mRNA 3' splice site binding
Parent terms: is a pre-mRNA binding
Aspect: molecular function
Evidence codes: IBA biological aspect of ancestor; IDA direct assay; IEA electronic annotation; NAS non-traceable author statement

Genes annotated directly (6):
- U2AF1L4 (U2 small nuclear RNA auxiliary factor 1 like 4): enables, IBA
- SLU7 (spliceosome associated SLU7): enables, IDA PMID:15728250; IEA; IBA
- U2AF2 (U2 small nuclear RNA auxiliary factor 2): enables, IDA PMID:2531895; IBA
- ZRSR2P1 (ZRSR2 pseudogene 1): enables, IBA
- ZRSR2 (zinc finger CCCH-type, RNA binding motif and serine/arginine rich 2): enables, IDA PMID:21041408; IBA
- U2AF1 (U2 small nuclear RNA auxiliary factor 1): enables, IBA

Complexes and other annotated entities (2):
- SF1-U2AF65 splicing factor complex: enables, NAS PMID:17024186
- U2 small nuclear ribonucleoprotein auxiliary factor complex: enables, IDA PMID:32343311
